# adrenal gland atrophy

Organism: Mus musculus
Source: Mouse Genome Informatics, Mammalian Phenotype annotations of single-gene genotypes

acquired diminution of the size of the pair of endocrine glands located above the kidney and responsible for steroid hormone secretion from the cortex and neurotransmitter secretion from the medulla, associated with wasting as from death and reabsorption of cells, diminished cellular proliferation, decreased cellular volume, pressure, ischemia, malnutrition, reduced function or malfunction, or hormonal changes

Genes whose perturbation gives this phenotype (2):
- Crh (corticotropin releasing hormone): Crh<tm2.2Maj>/Crh<tm2.2Maj> PMID:27595593
- Crhr1 (corticotropin releasing hormone receptor 1): Crhr1<tm1Klee>/Crhr1<tm1Klee> PMID:11756502

Identifier: MP:0013366
Synonyms: atrophic adrenal glands
Parent terms: is a small adrenal glands
